Organism: Homo sapiens
Source: Harmonizome dataset HMDB Metabolites of Enzymes
Set type: metabolite
Association: protein-metabolite associations by manual literature curation
Measurement: association by literature curation

Genes (34):
APOE, MTTP, LIPE, CPT2, P4HB, SLC27A1, LIPF, PNPLA4, DGAT1, LIPC, PLB1, APOB, PNPLA3, CPT1A, APOA1, CD36, MOGAT1, PNLIPRP2, APOA5, CETP, DGAT2, CEL, APOA4, CES1, MOGAT2,
CPT1B, LIPG, MGLL, LIPA, PNLIP, PNLIPRP1, APOC3, LPL, MOGAT3

Set: TG(20:4(5Z,8Z,11Z,14Z)/22:4(7Z,10Z,13Z,16Z)/20:4(5Z,8Z,11Z,14Z))
Link: http://www.hmdb.ca/metabolites/HMDB54243
